Organism: Candida parapsilosis CDC317
Source: Gene Ontology annotations
Aspect: molecular function
Evidence codes: IEA electronic annotation

Genes annotated directly: enables, IEA (33):
AAT1, CPAR2_400460, GAD1, CPAR2_503870, CPAR2_210710, ARO9, CYS3, LCB2, GPH1, CPAR2_701500, CPAR2_701670, AAT21, ARO8, AAT22, THR4, MET15, CPAR2_205530, SHM1, ARG8, SHM2, CPAR2_300800, ILV1, HIS5, HEM1, CPAR2_603290,
CPAR2_207220, CAR2, CPAR2_213400, STR2, CHA1, UGA1, CPAR2_806890, UGA11

GO term: pyridoxal phosphate binding
Binding to pyridoxal 5' phosphate, 3-hydroxy-5-(hydroxymethyl)-2-methyl4-pyridine carboxaldehyde 5' phosphate, the biologically active form of vitamin B6.
Identifier: GO:0030170
Parent terms: is a anion binding; is a vitamin B6 binding
